Organism: Homo sapiens
Source: Harmonizome dataset GeneSigDB Published Gene Signatures
Set type: PubMedID
Association: gene-PubMedID associations by PubMedID of publication reporting gene signature
Measurement: association by data aggregation

Genes (50):
ARID1A, POLR2A, DDX17, ERO1B, WNK1, RPS11, SFPQ, SMC4, PCBD2, CIAO1, COX7C, MICOS13, MAPK14, NDUFS6, WAS, GANAB, TOP2B, SNRPD2, MICOS10, FOXP1, ATP2A3, GOLGA4, C6orf62, ATP5MJ, SEC31A,
E2F8, FMC1, DPM3, TMEM208, YTHDC1, DIAPH1, APAF1, COX17, EIF4G1, FBXW11, CITED2, UBR4, GRB2, RPS16, SMARCA2, SEM1, CLTC, WSB1, ANTKMT, SPTBN1, FAM76B, FOXM1, MRPS24, ZNF746, FMNL1

Gene list: 15572690-SuppTable5b
Study: PMID:15572690
Link: http://genesigdb.org/genesigdb/signaturedetail.jsp?signatureId=15572690-SuppTable5b
